fatty acid beta-oxidation using acyl-CoA oxidase
Mus musculus, Gene Ontology annotations

A fatty acid beta-oxidation pathway in which the initial step, which converts an acyl-CoA to a trans-2-enoyl-CoA, is catalyzed by acyl-CoA oxidase; the electrons removed by oxidation pass directly to oxygen and produce hydrogen peroxide, which is cleaved by peroxisomal catalases. Fatty acid beta-oxidation begins with the addition of coenzyme A to a fatty acid, and ends when only two or three carbons remain (as acetyl-CoA or propionyl-CoA respectively).

Identifier: GO:0033540
Parent terms: is a fatty acid beta-oxidation
Aspect: biological process
Evidence codes: IBA biological aspect of ancestor; IEA electronic annotation; IMP mutant phenotype; ISO sequence orthology; ISS sequence or structural similarity

Genes annotated directly (9):
- Hsd17b4 (hydroxysteroid (17-beta) dehydrogenase 4): involved in, IMP PMID:16484321
- Ehhadh (enoyl-Coenzyme A, hydratase/3-hydroxyacyl Coenzyme A dehydrogenase): involved in, IMP PMID:34651140
- Acox2 (acyl-Coenzyme A oxidase 2, branched chain): involved in, IEA; IBA; ISO
- Acox3 (acyl-Coenzyme A oxidase 3, pristanoyl): involved in, IEA; IBA; ISO
- Crat (carnitine acetyltransferase): involved in, ISS; IEA; ISO
- Acox1 (acyl-Coenzyme A oxidase 1, palmitoyl): involved in, IEA; IBA; ISO
- Acaa1a (acetyl-Coenzyme A acyltransferase 1A): involved in, IEA; ISO PMID:11734571
- Acoxl (acyl-Coenzyme A oxidase-like): involved in, IBA
- Acaa1b (acetyl-Coenzyme A acyltransferase 1B): involved in, IMP PMID:15589695; IEA
